# Spinal nucleus of the trigeminal, interpolar part

Organism: Mus musculus
Source: Enrichr library Allen Brain Atlas
Set type: genes expressed above or below the brain average in a brain structure
Resource: http://www.brain-map.org/

Up-regulated or higher (301):
Sart1, Utp6, Aass, Prim1, C14ORF39, Ints2, Gbx2, C9ORF89, Fbln7, Nipal1, Dclre1a, Ghrh, Engase, Nacc2, Suv39h2, Zdhhc1, Tgfbrap1, Dram2, Gsc, Ptger4, Tnfrsf1a, Slc13a2, Tent4b, Tmem160, Hbp1,
Pcdhb2, Zfp511, Atg16l2, Arsi, Ly6d, Ugt2a3, Ctsk, Mat1a, Cfap263, Septin10, Phox2b, Asah2, Mcf2, Traf3ip3, Sstr5, KIAA1919, Nfatc2ip, C3ORF20, Arhgap17, E2f4, Gja8, Prcp, Cacna2d4, Ptgfr, Dpys,
Tbx20, Pcdhb5, Pom121l2, Evpl, Fam171a2, Fbxo5, Sema5b, Adam7, Ar, C11ORF70, Tns4, Khk, LOC100652824, Higd1a, Atp1a4, Evi2a, F2rl2, Ankrd9, Dda1, N4bp2, Glud1, Mrpl37, Nr2f6, Polm, Hoxc4,
Htr2b, Abtb1, Litaf, Pabir2, Itgb1bp2, Kirrel1, Eif5a2, Tbata, Kank2, Pde1c, Zkscan2, Cmc1, Zcwpw2, Lrig3, Col4a6, Fbxo24, Chrac1, Ndufs6, Gadd45b, Rhbdd3, Iqcf5, Eaf1, Ca13, Lyg1, Reep4,
Pwwp3a, C14ORF93, Otoa, Dnase1, Zc3h12c, Troap, Osgepl1, C4ORF47, Gimap1-gimap5, Slc22a8, Mrap2, Fap, Tcaf2, Hapln4, Thnsl1, Fyttd1, Kank4, Alms1, Mab21l2, Lrrc49, CST9L, Vars2, Mapk6, Adcy4, Trmt2b,
Fermt3, B3galt5, Dusp28, Thg1l, Cblif, Kcnj13, G6pc2, C6ORF141, Pds5b, Myo1a, Rtp1, Timm17a, Sh2d4a, ZNF438, Fut7, Dhx38, Spata22, Gpx5, Slc40a1, Ralgps1, C9ORF173, ZNF764, Tas1r3, Kcnq4, Gm2a,
Tpmt, HIST2H2BF, H2aj, C5ORF47, Rarres1, Siglec1, Cited1, Ldlrap1, Gen1, Hoxb5, Faf1, Dnlz, Zmym1, Barx1, Gxylt1, Nek4, Cdhr3, Ildr1, Ptpn7, Gbx1, Cetn2, Gemin7, Ikzf1, Plcd4, Plin4,
Tekt5, Plpp4, Gpr65, Fbxo36, Fam111a, Cdh7, Ido1, Bcl2a1a, Zmat1, Taf6l, C9ORF171, Gata3, Tsen2, Rnase11, Pdlim2, Pi4k2a, Rnaseh2a, Eya4, Rilp, Cdkn2aip, Mdga2, Spire2, Nog, Adamts5, C17ORF49,
Gpaa1, Trpm2, Foxl1, Stk4, Scrt1, Jmjd6, Hoxa2, Hmgxb4, Ak8, Pax8, Krt5, Serpinb12, Cblc, Elmod3, Adamts20, Cep290, Kazald1, Psma8, Rab38, Nr1h2, Asb6, Ing5, Nr2c2ap, Gp2, Ikzf4,
Slco1c1, Cenpl, Impg2, Chrng, Eps8l1, Fam161a, Zfp354c, Gas2, Bcl7b, Fscn2, Tlr7, Il17d, M6pr, Vash2, Nat9, Usp51, Samd4, Jpt2, Tbc1d12, Zzz3, Adam32, OR2T8, Angpt1, Septin14, C2ORF82,
Pold3, Hsd17b7, Hand1, Pla2g12a, Zup1, Usp25, ZNF585A, Cpvl, Eci2, Terf2ip, Amotl2, Cdx2, Lsg1, Dcaf10, Comtd1, Ulk1, Prox2, Nfe2l2, Mc4r, Sun5, Terf1, Foxd1, Laptm5, Lhx5, Nr1i3,
Adgre5, Spice1, Aspg, Rnase6, Best2, Cd274, Pthlh, Fchsd2, Morc4, Rpp14, S100a3, Polg2, Cdca5, Ankrd16, Scfd2, Nat10, Med4, Zfp654, Sfmbt2, Guca2a, Arpc1b, Cbx1, Creb3l1, Kcnq1, Slc45a4,
Fbxo40

Down-regulated or lower (300):
Abl2, Ablim3, Adamts15, Adamts18, Adgrf1, Adipoq, Agr2, Agr3, Akt2, Anks1b, Apex2, Arid3b, Ark2c, Arl2bp, Arl6ip5, Arpc2, Arpc3, Asnsd1, Asxl3, Atg13, Atg9b, Atp6v1e2, Atp6v1f, Atp8b3, Rad54l,
Atxn7l1, Avl9, Banf1, Bbs4, Bbs9, Bex4, Borcs5, Bpifa3, Brip1, Btbd7, C12ORF10, C14ORF119, C7ORF43, Cabp5, Cacna2d1, Camkk2, Card6, Cbll1, Ccdc117, Ccdc97, Ccnl1, Cdc42ep2, Cdc42ep4, Cdh11, Cdk5rap3,
Cep170, Cgref1, Chd3, Chd5, Chst10, Cnot6l, Cnpy4, Cntnap3, Col6a2, Copz1, Copz2, Cort, Cpa3, Cpxm2, Crhbp, Crim1, Crip1, Cryl1, Csnk1e, Cul4b, Cyb5r4, Cyc1, Cyp17a1, Cyp7b1, Cyyr1,
Dab1, Dapk1, Dcaf7, Dctn4, Depdc7, Dgkg, Dhx30, Dnajc4, Dsg4, Dym, Ebpl, Eef1b2, Egfl7, Ehhadh, Eif2s1, Enox1, Enpp3, Erp44, Esco1, Exosc7, Fam117b, Fam120c, Fam76a, Fancl, Fbxo25,
Fbxw11, Fcgr2b, Fermt2, Ferry3, Fga, Fhip2a, Fibin, Flrt1, Fmnl3, Fmo1, Gamt, Get1, Gigyf2, Gjb4, Got1l1, Gpr179, Gramd1a, Gria1, Grip1, Gstp1, Gtf3c2, Gucy1b1, Hephl1, Herc1, Hey1,
Hpcal4, Hspa12b, Iho1, Il1rapl1, Il4, Kcna4, Kcng3, Khsrp, Klhdc8b, Kmt5b, Lars2, Ldha, Lrrc10, Lrrc8d, Lrrn3, Lrtm1, Lsm5, Ltk, Lyrm4, Marchf10, Marchf4, Matn4, Mbd6, Mcfd2, Mcrip1,
Mdfi, Mdm4, Mfap3, Mis12, Mn1, Morn1, Mrpl50, Mttp, Myo1b, Mzf1, Nck2, Ncoa3, Nedd8, Nell2, Nhlh2, Nin, Nme7, Nodal, Npas1, Nr2c2, Nrarp, Nubp2, Nudcd1, Nudt1, Or10q1,
Or10w1, Or11h6, Osgep, P4ha1, Pank1, Pcbp4, Pdcd1, Pea15a, Pgrmc2, Phf13, Phyh, Pik3c2g, Pkm, Pmepa1, Pnma2, Poll, Popdc1, Ppp1r14c, Pprc1, Prmt2, Prox1, Prph2, Prr12, Prr14, Psme3ip1,
Ptgs2, Ptk2b, Ptprn2, Ptpro, Rab11fip3, Rab11fip4, Rab1a, Rbpms2, Rchy1, Rcor2, Rgl3, Rhag, Rhbdl1, Ripk3, Rnase9, Zfp36, Rpap3, Rpl30, Rpl3l, Rps15a, Rps3, Rras2, RSPH3, Rtl6, S1pr1,
Sap30bp, Scn3b, Selenow, Sema3c, Senp2, Sergef, Setdb2, Sil1, Sin3a, Slc12a7, Slc1a3, Slc24a3, Slc25a42, Slc35f4, Slc7a11, SLCO6A1, Snai1, Snap29, Spcs1, Spcs2, Sqle, Srebf2, St18, St6gal2, Stat6,
Stk38, Stx5a, Syt9, T, Tapbpl, Tbc1d10c, Tbc1d13, Tef, Tgfb1, Themis, Thsd1, Tln1, Tmbim6, Tmed1, Tmeff2, Tmem119, Tmem183a, Tmem201, Tmem38a, Tmem74, Tnfsf15, Tnfsf4, Tnr, Toe1, Tollip,
Trit1, Trpm6, Tsga13, Tsku, Tspan31, Tusc3, Ube2k, Uck1, Upf3b, Usp4, Vgll2, Vps54, Wdr26, Wdr5, Wdr74, Wls, Wrnip1, Wwp2, Xylt2, Zfp207, Zfp667, Zfp92, ZNF25, ZNF790, Zwint
